Disease: MMEP syndrome
Species: Homo sapiens
Database: GenCC gene-disease validity submissions
Identifier: MONDO:0011045

Genes (1):
- SNX3 (sorting nexin 3): limited (autosomal dominant, G2P) PMID:12471201
